PROSTATE, dataset: 578f3e98afd06ecf889f68f947656ac4
Homo sapiens, Enrichr library Enrichr Users Contributed Lists 2020

Set type: gene lists contributed by users
Resource: https://maayanlab.cloud/Enrichr

Genes (20):
- AMACR (alpha-methylacyl-CoA racemase)
- APOC1 (apolipoprotein C1)
- BEND4 (BEN domain containing 4)
- CD86 (CD86 molecule)
- DLX1 (distal-less homeobox 1)
- DNAH5 (dynein axonemal heavy chain 5)
- FABP5 (fatty acid binding protein 5)
- FABP5P3 (fatty acid binding protein 5 pseudogene 3)
- HMBOX1 (homeobox containing 1)
- HOXC4 (homeobox C4)
- HOXC6 (homeobox C6)
- HPN (hepsin)
- LRRC2 (leucine rich repeat containing 2)
- MNX1 (motor neuron and pancreas homeobox 1)
- OR51E2 (olfactory receptor family 51 subfamily E member 2)
- PHGR1 (proline, histidine and glycine rich 1)
- RPRML (reprimo like)
- SNORA64 (small nucleolar RNA, H/ACA box 64)
- TDRD1 (tudor domain containing 1)
- TFF3 (trefoil factor 3)
